Organism: Candida dubliniensis CD36
Source: Gene Ontology annotations
Aspect: cellular component
Evidence codes: IEA electronic annotation

Genes annotated directly: located in, IEA (138):
CD36_54950, MLC1, CD36_51940, CAS4, CD36_01400, HST6, VPS16, PHO113, ACS2, CD36_08050, TAL1, RCY1, CD36_08190, RNA1, DDC1, CD36_27710, MYO1, CD36_21560, ERG12, TRR1, PRT1, FRS2, HOF1, CD36_03240, CD36_08000,
YPT31, MSK1, CD36_86140, FRS1, CHO1, PFK2, CDC37, ARG5,6, CD36_25570, TPK2, SMC2, CD36_03790, KIN3, AUT7, ARO1, ARC40, CD36_51930, DOA1, APN1, AMO1, RVS162, CD36_71050, CD36_23140, RAS1, CD36_41840,
CD36_02050, DNM1, GRX3, HOS2, CD36_03990, CD36_53050, BNI1, CD36_64480, CD36_53420, CD36_73280, CD36_01700, PRO1, IPP1, GTT11, SMC4, CD36_45700, CHK1, CNB1, PFK1, PPH21, TOR1, IQG1, CD36_26840, CD36_52610, PHO114,
SSO2, HIS1, CNA1, CD36_85700, MSF1, TRX1, CDC48, RVS167, GLN4, CD36_61600, CD36_53820, TIF34, SOG2, KOG1, NTH1, SEC10, CD36_01680, GTT13, CD36_04530, APG7, SSK2, CD36_08900, CD36_65610, KIS2, CYR1,
HET1, PRS, CD36_27350, CD36_70420, DBF2, YCS4, PTP2, CAS5, CD36_12930, DTD2, CD36_86370, CD36_52430, CD36_13000, SEC13, CD36_22400, CD36_13040, CD36_04880, CD36_53960, PRE6, ACF2, RVS161, NAM7, MKC1, CD36_82870, DRE2,
ASC1, TUB4, RDI1, CD36_70460, CD36_18010, SEC26, APT1, CD36_19020, GLX3, BRN1, SDS22, ACO2, MST1

Further genes annotated to more specific terms (289):
VTI1, CD36_60900, CD36_07070, CDC10, CD36_71740, CD36_35245, APM1, HOG1, ERG9, CD36_03650, CD36_27190, ARC1, ENA2, RGD1, CD36_51040, MNN11, SDH4, RGA2, PEX19, HSP60, TSC11, CD36_82060, TOP1, SLA2, SOD3,
IFM1, ERD1, CWH41, ANP1, ARG3, PTC6, EDC3, PIN3, SUV3, PMT4, LRO1, URA1, COQ4, PSD1, CD36_20650, CD36_24080, CD36_73550, CWH43, DPM2, CD36_19100, PAPalpha, CDC12, OLE1, VMA13, SPT14,
CRN1, SAC1, CD36_22530, RHO1, CYC3, LRG1, GIN4, GLE2, CD36_07300, MMD1, CD36_23860, CD36_64885, SSC1, PEL1, PFY1, HGT7, CD36_53280, PET100, PEX13, ROT1, LEU1, CD36_46230, MNN10, CD36_04110, CD36_06420,
YCF1, CD36_60370, APM4, CD36_35410, VMA10, HSE1, RPO41, CD36_64604, CD36_87330, CD36_10910, SPF1, SAC6, ATG1, TSC2, CD36_15100, CD36_84070, ISA2, CD36_51890, CD36_16910, LYS4, SEC8, CD36_43490, CD36_02760, FUM11, OCH1,
TOM40, CD36_87640, GLR1, SEC62, CD36_43690, AKR1, MSS51, TUB2, CPY1, CST20, CD36_34200, CD36_26440, PMT2, SRP54, CD36_61340, CHC1, PMR1, CD36_60150, CDC24, CD36_21830, CD36_73140, CD36_02370, CD36_05760, CD36_11110, CD36_61480,
MCD4, CD36_82240, MNN9, KAR2, ARC15, SEC34, ACT1, APL4, MNT1, SEC21, VPS27, AGE1, ISC1, CD36_50310, COF1, KEX2, SEC61, CD36_04920, CD36_80160, CD36_10560, MOB1, GLC7, ARC18, YRB1, PHM5,
CD36_60210, ALG7, FUM12, CD36_35300, APL2, CDC42, LAS1, SAC7, CD36_25920, PMT1, RIP1, LSP1, POX1, SLY41, CD36_43650, PHO84, CD36_26080, APE2, CD36_32950, CD36_21300, CD36_42130, TPD3, PEX1, CD36_11080, BAT21,
CD36_06270, CBK1, CD36_45750, CD36_35526, CD36_13020, CD36_18210, ATG9, MYO5, CD36_11050, ERG11, CD36_04900, GEA2, CD36_26470, CD36_16990, IML1, CD36_30650, CLC1, CYT2, CD36_07110, ARE2, CD36_60860, KGD2, CD36_82490, SEC6, FLC2,
CD36_03670, SLM2, MGM101, CD36_61650, CD36_21070, CD36_40470, SSB1, CD36_43370, CDC14, TRY3, CD36_11520, BEM1, COQ5, PET127, CDC3, PRP13, CD36_15730, STV1, RAY38, MVD, POX1-3, SEC2, CD36_31570, ERO1, GSC1,
CD36_71770, CD36_62700, CD36_81600, TIF35, CD36_71500, CD36_03960, CD36_16250, APL5, CD36_73460, ROM2, CD36_43770, CD36_32810, NIP1, ARP2, MOB2, CD36_42480, ARP3, CHO2, CSH3, CD36_08280, TPM2, NCS2, CD36_87380, MDL1, CLA4,
CD36_15810, SEC27, CD36_12670, CD36_50910, PXP2, RPG1A, KIN2, CD36_22340, CD36_41500, AMS1, CD36_42300, CD36_32460, KAR3, BMH1, CD36_33000, APS3, ATM1, ACO1, PEP1, CD36_40640, MYO2, SEC65, CD36_81040, CD36_45930, CD36_01790,
CD36_11380, CD36_34805, KIP2, CD36_61580, ORM1, CD36_04930, PPZ1, COQ6, CD36_72690, LKH1, CD36_33940, CD36_34770, CD36_71580, CD36_01370

GO term: cytoplasm
The contents of a cell excluding the plasma membrane and nucleus, but including other subcellular structures.
Identifier: GO:0005737
Parent terms: is a cellular anatomical structure; part of intracellular anatomical structure
Child terms with annotated genes: protein phosphatase type 1 complex (2); phagophore assembly site (2); mitochondrion (69); vacuole (37); endoplasmic reticulum (50); Golgi apparatus (31); cytosol (21); eukaryotic translation initiation factor 3 complex (8); cytoplasmic microtubule (6); cell cortex (81); alpha,alpha-trehalose-phosphate synthase complex (UDP-forming) (1); membrane coat (19); cytoplasmic vesicle (18); cytoplasmic ribonucleoprotein granule (2); microbody (9); tricarboxylic acid cycle heteromeric enzyme complex (3); perinuclear region of cytoplasm (10); signal recognition particle (5); cytosolic translation preinitiation complex (9); cytoplasmic region (47); Atg1/ULK1 kinase complex (1)
